Telomeric heterochromatin
Homo sapiens, Enrichr library Jensen COMPARTMENTS

Set type: proteins located in a subcellular compartment
Resource: http://compartments.jensenlab.org/

Genes (43):
- C9orf78 (chromosome 9 open reading frame 78)
- CBX1 (chromobox 1)
- CBX3 (chromobox 3)
- CYLD (CYLD lysine 63 deubiquitinase)
- DAXX (death domain associated protein)
- DOT1L (DOT1 like histone lysine methyltransferase)
- GLI2 (GLI family zinc finger 2)
- H3-3A (H3.3 histone A)
- H3-3B (H3.3 histone B)
- H3C12 (H3 clustered histone 12)
- H3C3 (H3 clustered histone 3)
- H3C6 (H3 clustered histone 6)
- H4C1 (H4 clustered histone 1)
- H4C11 (H4 clustered histone 11)
- H4C12 (H4 clustered histone 12)
- H4C13 (H4 clustered histone 13)
- H4C14 (H4 clustered histone 14)
- H4C15 (H4 clustered histone 15)
- H4C16 (H4 histone 16)
- H4C2 (H4 clustered histone 2)
- H4C3 (H4 clustered histone 3)
- H4C4 (H4 clustered histone 4)
- H4C5 (H4 clustered histone 5)
- H4C6 (H4 clustered histone 6)
- H4C9 (H4 clustered histone 9)
- HMBOX1 (homeobox containing 1)
- KMT5A (lysine methyltransferase 5A)
- KMT5B (lysine methyltransferase 5B)
- LGALS4 (galectin 4)
- PAPSS1 (3'-phosphoadenosine 5'-phosphosulfate synthase 1)
- PRINS (psoriasis associated non-protein coding RNA induced by stress)
- SALL1 (spalt like transcription factor 1)
- SETD2 (SET domain containing 2, histone lysine methyltransferase)
- SIRT1 (sirtuin 1)
- SIRT2 (sirtuin 2)
- SNRNP200 (small nuclear ribonucleoprotein U5 subunit 200)
- SUV39H2 (SUV39H2 histone lysine methyltransferase)
- TERF1 (telomeric repeat binding factor 1)
- TERT (telomerase reverse transcriptase)
- THOC2 (THO complex subunit 2)
- TNKS (tankyrase)
- TNS3 (tensin 3)
- TRAF3 (TNF receptor associated factor 3)
